Norrie disease
Homo sapiens, Rat Genome Database disease ontology annotations

A syndrome characterized by degenerative and proliferative changes of the neuroretina resulting in congenital blindness along with progressive mental disorders in about 50% of patients and sensorineural deafness in about 33% of patients, and that has material basis in mutation in the NDP gene on chromosome Xp11.

Identifier: DOID:0060844
Synonyms: Anderson-Warburg syndrome; atrophia bulborum hereditaria; Congenital Progressive Oculo-Acoustico-Cerebral Degeneration; Episkopi blindness; Fetal Iritis Syndrome; ND
Parent terms: is a West syndrome; is a X-linked recessive disease; is a blindness; is a nervous system disease
Evidence codes: EXP inferred from experiment; IAGP association of genotype and phenotype; ISS sequence or structural similarity

Genes annotated directly (3):
- FZD4 (frizzled class receptor 4): ISS from MouseDO
- NDP (norrin cystine knot growth factor NDP): EXP from CTD; IAGP from OMIM; IAGP from ClinVar PMID:11748312; 1 more
- TSPAN12 (tetraspanin 12): IAGP from ClinVar PMID:25250762
